Relations of Homo sapiens PEDS1 in curated interaction databases, through Pathway Commons

PEDS1 interacts with APEX1 (BioGRID) [PMID 28986522]; AQP6 (BioGRID) [PMID 32296183]; CAND1 (BioGRID) [PMID 35831314]; CHORDC1 (BioGRID) [PMID 26344197, 35831314]; CHRNA4 (BioGRID) [PMID 33961781]; CNR2 (BioGRID) [PMID 32296183]; CREB3L1 (BioGRID) [PMID 32296183]; DCUN1D1 (BioGRID) [PMID 35831314]; ELAVL1 (BioGRID) [PMID 19322201]; ERP44 (BioGRID) [PMID 26496610]; FAM209A (BioGRID) [PMID 32296183]; GMPPB (BioGRID) [PMID 26344197]; GOT1 (BioGRID) [PMID 35831314]; GPR152 (BioGRID) [PMID 32296183]; HERC5 (BioGRID) [PMID 35671810]; HGS (BioGRID) [PMID 20420830]; HINT1 (BioGRID) [PMID 26344197]; HSD17B10 (BioGRID) [PMID 29128334]; IQCB1 (BioGRID) [PMID 21565611]; ITPA (BioGRID) [PMID 26344197]; LAMP2 (IntAct) [PMID 32814053]; MAPK3 (BioGRID) [PMID 26496610]; MPST (BioGRID) [PMID 22939629]; MYH11 (BioGRID) [PMID 26496610]; NADK2 (BioGRID) [PMID 22939629].
PEDS1 interacts with NCR3LG1 (BioGRID) [PMID 33961781]; NDUFV1 (BioGRID) [PMID 22939629]; NIT2 (BioGRID) [PMID 22939629]; NME2 (BioGRID) [PMID 26344197]; OXCT1 (BioGRID) [PMID 22939629]; PAX6 (BioGRID) [PMID 26496610]; PDE2A (BioGRID) [PMID 33087821]; PGRMC2 (BioGRID) [PMID 32296183]; PPIA (BioGRID) [PMID 26496610]; PRDX6 (BioGRID) [PMID 22939629]; RAB7A (BioGRID) [PMID 26344197]; RAF1 (BioGRID) [PMID 36244648]; RBM4 (BioGRID) [PMID 22939629]; RIGI (BioGRID) [PMID 32513696]; RNF4 (BioGRID) [PMID 29180619]; RNF40 (BioGRID) [PMID 35831314]; SEC22B (BioGRID) [PMID 22939629]; SEPTIN11 (BioGRID) [PMID 22939629]; SH3GLB1 (IntAct) [PMID 32814053]; SLC10A1 (BioGRID) [PMID 32296183]; SLC10A6 (BioGRID) [PMID 32296183]; SLC18A3 (BioGRID) [PMID 32296183]; SLC30A4 (BioGRID) [PMID 32296183]; SOD1 (BioGRID) [PMID 26344197]; STOM (BioGRID) [PMID 32296183].
PEDS1 interacts with STUB1 (BioGRID) [PMID 35831314]; TAGLN2 (BioGRID) [PMID 26344197]; TCTN3 (IntAct/BioGRID) [PMID 26638075]; TMEM31 (BioGRID) [PMID 32296183]; TMEM52B (BioGRID) [PMID 32296183]; TMX2 (BioGRID) [PMID 32296183]; TRAF6 (BioGRID/HPRD) [PMID 11057907, 35393404]; TRHR (BioGRID) [PMID 32296183]; TRIM25 (BioGRID) [PMID 29117863]; TRIM67 (BioGRID) [PMID 36215168]; UBC (BioGRID) [PMID 20420830]; UBE2E1 (BioGRID) [PMID 35831314]; UBE2K (BioGRID) [PMID 26344197]; UBE2N (BioGRID) [PMID 16129784, 26344197, 35831314]; ULK1 (BioGRID) [PMID 35393404]; YKT6 (BioGRID) [PMID 26344197].